Rhinitis
Homo sapiens, Harmonizome dataset DisGeNET Gene-Disease Associations

A upper respiratory infectious disease which involves irritation and inflammation of the mucous membrane of the nose due to viruses, bacteria or irritants. The inflammation results in generation of excessive amounts of mucus leading to runny nose, as well as nasal congestion and post-nasal drip. (Human Disease Ontology, DOID_4483)

Link: https://www.disgenet.org/browser/0/1/0/C0035455
Set type: disease
Association: gene-disease associations curated from genetic association studies
Measurement: genetic association by data aggregation from genome-wide association and other genetic association studies

Genes (171):
ACE, ADAM33, ADRB2, AKR1B1, ALB, ANKHD1, ANKHD1-EIF4EBP3, AOC1, BDKRB1, BDNF, C3, CCDC39, CCDC40, CCL11, CCL13, CCL5, CCL7, CCNO, CCR3, CD14, CD68, CDC42, CFAP298, CFAP300, CFTR,
CIITA, CSF2, CUX1, CX3CL1, CX3CR1, CXCL8, CYP2D6, CYSLTR1, DBH, DBNL, DNAAF1, DNAAF11, DNAAF19, DNAAF2, DNAAF3, DNAAF4, DNAAF5, DNAAF6, DNAH1, DNAH11, DNAH5, DNAH9, DNAI1, DNAI2, DNAJB13,
DNAL1, DRC1, DRC2, DRC4, ECSCR, EDA, EDARADD, EGFR, EHF, ELANE, F2RL1, FCER1A, FCGR2A, FEV, FIS1, FLG, FN1, FOXJ1, GAS2L2, GATA3, GFI1, GSTP1, HAVCR2, HCLS1, HDAC1,
HDC, HGF, HIF1A, HLA-A, HLA-B, HLA-C, HLA-G, HMOX1, HNMT, HPGDS, HRH1, HYDIN, ICAM1, IDUA, IFNGR1, IFNLR1, IL10, IL12B, IL13, IL17A, IL18, IL1B, IL24, IL2RA, IL2RB,
IL3, IL4, IL4R, IL5, ISG20, KHSRP, KLK11, LAG3, LRRC56, MBL2, MCIDAS, MFN1, MTNR1A, MUC5AC, NFIA, NGF, NME8, NOS2, NPY, NRG1, NT5E, ODAD1, ODAD2, ODAD3, ODAD4,
OFD1, OPA1, ORMDL3, PCLAF, PGP, POSTN, PSIP1, PTGDR2, PTGDS, RFX5, RFXANK, RFXAP, RNASE1, RNASE3, RPGR, RPS19, RSPH1, RSPH3, RSPH4A, RSPH9, S100A7, SCGB1A1, SCGB2A2, SERPINF2, SIGLEC7,
SIT1, SLC5A8, SPAG1, SRP54, ST8SIA4, STAT6, STK26, STK36, TBXA2R, TCF3, TCIRG1, TLR2, TLR4, TNF, TNFRSF1B, TRPV1, TSLP, UCN, VEGFA, VIP, ZMYND10
